# positive regulation of nephron tubule epithelial cell differentiation

Organism: Macaca mulatta
Source: Gene Ontology annotations
Aspect: biological process
Evidence codes: IEA electronic annotation

Any process that activates or increases the frequency, rate or extent of nephron tubule epithelial cell differentiation.

Genes annotated directly (2):
- LHX1 (LIM homeobox 1): involved in, IEA
- PROM1 (prominin 1): involved in, IEA

Identifier: GO:2000768
Parent terms: is a positive regulation of epithelial cell differentiation; is a regulation of nephron tubule epithelial cell differentiation
Regulates: positively regulates nephron tubule epithelial cell differentiation
